Organism: Homo sapiens
Source: Enrichr library PFOCR Pathways 2023
Set type: genes read from a pathway figure of a published paper
Resource: https://pfocr.wikipathways.org/

Genes (13):
- AKR1C1 (aldo-keto reductase family 1 member C1)
- HSD3B2 (hydroxy-delta-5-steroid dehydrogenase, 3 beta- and steroid delta-isomerase 2)
- CYP11A1 (cytochrome P450 family 11 subfamily A member 1)
- AKR1C2 (aldo-keto reductase family 1 member C2)
- AKR1C21
- HSD3B3
- HSD3B1 (hydroxy-delta-5-steroid dehydrogenase, 3 beta- and steroid delta-isomerase 1)
- HSD3B6
- SRD5A1 (steroid 5 alpha-reductase 1)
- CYP17A1 (cytochrome P450 family 17 subfamily A member 1)
- HSD17B6 (hydroxysteroid 17-beta dehydrogenase 6)
- AKR1C3 (aldo-keto reductase family 1 member C3)
- AKR1C18

Gene set: PMC3206266 F3
Study: PMC3206266
